Organism: Homo sapiens
Source: GeneSigDB
Tissue: Head and Neck Cancer
Study organism: Human
Platform: affy_U133Plus2
Source paper: PMID 16467079, Table3a1

Genes (11):
EHHADH, EIF2B5, HES1, MYNN, NDUFB5, OPA1, PDCD10, POLR2H, RAP2B, RFC4, TFDP2

Signature: HeadandNeck_Slebos06_18genes
Table 3a. List of genes on chromosome 3q with high expression levels in HPV+ tumors Statistically significant expression difference with false-discovery rate (FDR) <0.3% 
